extrinsic component of postsynaptic early endosome membrane
Caenorhabditis elegans, Gene Ontology annotations

The component of the postsynaptic early endosome membrane consisting of gene products and protein complexes that are loosely bound to one of its surfaces, but not integrated into the hydrophobic region.

Identifier: GO:0098998
Parent terms: is a extrinsic component of postsynaptic endosome membrane; part of postsynaptic early endosome membrane
Aspect: cellular component
Evidence codes: IBA biological aspect of ancestor

Genes annotated directly (1):
- F41H10.4 (GRIP domain-containing protein): is active in, IBA
